PMC2911501__F2
Homo sapiens, Harmonizome dataset PFOCR Pathway Figure Associations 2024

gp130-dependent cytokines promote axon regeneration and SOCS3 act as a critical negative regulator of the signaling pathway (Pathway Figure Optical Character Recognition, )

Study: PMC2911501
Link: https://pfocr.wikipathways.org/figures/PMC2911501__F2.html
Set type: pathway
Association: protein-pathway associations extracted from figures in published literature
Measurement: association by literature curation

Genes (7):
- CNTF (ciliary neurotrophic factor)
- STAT3 (signal transducer and activator of transcription 3)
- IRS1 (insulin receptor substrate 1)
- JAK2 (Janus kinase 2)
- LIF (LIF interleukin 6 family cytokine)
- IL6 (interleukin 6)
- SOCS3 (suppressor of cytokine signaling 3)
